Organism: Saccharomyces cerevisiae S288C
Source: Gene Ontology annotations
Aspect: molecular function
Evidence codes: RCA reviewed computational analysis

Genes annotated directly (1):
- ARO9 (aromatic-amino-acid:2-oxoglutarate transaminase): enables, RCA (part of L-tryptophan catabolic process; occurs in cytosol; has input keto-phenylpyruvate; has input L-tryptophan zwitterion; has output 3-(indol-3-yl)pyruvate)

GO term: L-tryptophan:phenylpyruvate transaminase activity
Catalysis of the reaction: 3-phenylpyruvate + L-tryptophan = indole-3-pyruvate + L-phenylalanine.
Identifier: GO:0047299
Synonyms: tryptophan-phenylpyruvate aminotransferase activity; tryptophan-phenylpyruvate transaminase activity
Parent terms: is a amino acid transaminase activity
